# normal growth on amitrole

Organism: Schizosaccharomyces pombe
Source: PomBase single-locus phenotype annotations

A phenotype in which vegetative cell population growth is normal (i.e. indistinguishable from wild type) in a medium containing amitrole.

Genes whose perturbation gives this phenotype (2):
- hri2 (eIF2 alpha kinase Hri2): hri2delta (deletion, cell growth assay) PMID:23671279
- cpc2 (40S ribosomal protein RACK1): cpc2-R36D,K38E (amino_acid_mutation, Not assayed or wild type, cell growth assay) PMID:23671279

Identifier: FYPO:0003295
Synonyms: normal cell population growth in presence of amitrole; normal cell population growth on 3-amino-1,2,4-triazole; normal cell population growth on 3-AT; normal cell population growth on 3AT; normal cell population growth on amitrole; normal vegetative cell population growth on amitrole
Parent terms: is a normal vegetative cell population growth
